Organism: Homo sapiens
Source: Harmonizome dataset HMDB Metabolites of Enzymes
Set type: metabolite
Association: protein-metabolite associations by manual literature curation
Measurement: association by literature curation

Genes (120):
- AGK (acylglycerol kinase)
- AKAP13 (A-kinase anchoring protein 13)
- ARAF (A-Raf proto-oncogene, serine/threonine kinase)
- ARHGAP29 (Rho GTPase activating protein 29)
- ARHGAP45 (Rho GTPase activating protein 45)
- ARHGEF2 (Rho/Rac guanine nucleotide exchange factor 2)
- ARHGEF28 (Rho guanine nucleotide exchange factor 28)
- AWAT1 (acyl-CoA wax alcohol acyltransferase 1)
- AWAT2 (acyl-CoA wax alcohol acyltransferase 2)
- BRAF (B-Raf proto-oncogene, serine/threonine kinase)
- CDC42BPA (CDC42 binding protein kinase alpha)
- CDC42BPB (CDC42 binding protein kinase beta)
- CDC42BPG (CDC42 binding protein kinase gamma)
- CDIPT (CDP-diacylglycerol--inositol 3-phosphatidyltransferase)
- CDS1 (CDP-diacylglycerol synthase 1)
- CDS2 (CDP-diacylglycerol synthase 2)
- CEL (carboxyl ester lipase)
- CHN1 (chimerin 1)
- CHN2 (chimerin 2)
- CHPT1 (choline phosphotransferase 1)
- CIT (citron rho-interacting serine/threonine kinase)
- DAGLA (diacylglycerol lipase alpha)
- DAGLB (diacylglycerol lipase beta)
- DEF8 (differentially expressed in FDCP 8 homolog)
- DGAT1 (diacylglycerol O-acyltransferase 1)
- DGAT2 (diacylglycerol O-acyltransferase 2)
- DGAT2L6 (diacylglycerol O-acyltransferase 2 like 6)
- DGKA (diacylglycerol kinase alpha)
- DGKB (diacylglycerol kinase beta)
- DGKD (diacylglycerol kinase delta)
- DGKE (diacylglycerol kinase epsilon)
- DGKG (diacylglycerol kinase gamma)
- DGKH (diacylglycerol kinase eta)
- DGKI (diacylglycerol kinase iota)
- DGKK (diacylglycerol kinase kappa)
- DGKQ (diacylglycerol kinase theta)
- DGKZ (diacylglycerol kinase zeta)
- GAL3ST1 (galactose-3-O-sulfotransferase 1)
- GMIP (GEM interacting protein)
- KSR1 (kinase suppressor of ras 1)
- KSR2 (kinase suppressor of ras 2)
- LIPC (lipase C, hepatic type)
- LIPE (lipase E, hormone sensitive type)
- LIPF (lipase F, gastric type)
- LIPG (lipase G, endothelial type)
- LPL (lipoprotein lipase)
- MOGAT1 (monoacylglycerol O-acyltransferase 1)
- MOGAT2 (monoacylglycerol O-acyltransferase 2)
- MOGAT3 (monoacylglycerol O-acyltransferase 3)
- MYO9A (myosin IXA)
- MYO9B (myosin IXB)
- PCYT1A (phosphate cytidylyltransferase 1A, choline)
- PDZD8 (PDZ domain containing 8)
- PGS1 (phosphatidylglycerophosphate synthase 1)
- PITPNM1 (phosphatidylinositol transfer protein membrane associated 1)
- PLCB1 (phospholipase C beta 1)
- PLCB2 (phospholipase C beta 2)
- PLCB3 (phospholipase C beta 3)
- PLCB4 (phospholipase C beta 4)
- PLCD1 (phospholipase C delta 1)
- PLCD3 (phospholipase C delta 3)
- PLCD4 (phospholipase C delta 4)
- PLCE1 (phospholipase C epsilon 1)
- PLCG1 (phospholipase C gamma 1)
- PLCG2 (phospholipase C gamma 2)
- PLCH1 (phospholipase C eta 1)
- PLCH2 (phospholipase C eta 2)
- PLCZ1 (phospholipase C zeta 1)
- PLEKHM1 (pleckstrin homology and RUN domain containing M1)
- PLEKHM1P1 (pleckstrin homology and RUN domain containing M1 pseudogene 1)
- PLEKHM3 (pleckstrin homology domain containing M3)
- PLPP1 (phospholipid phosphatase 1)
- PLPP2 (phospholipid phosphatase 2)
- PLPP3 (phospholipid phosphatase 3)
- PNLIP (pancreatic lipase)
- PNLIPRP1 (pancreatic lipase related protein 1)
- PNLIPRP2 (pancreatic lipase related protein 2 (gene/pseudogene))
- PNLIPRP3 (pancreatic lipase related protein 3)
- PNPLA2 (patatin like domain 2, triacylglycerol lipase)
- PNPLA3 (patatin like domain 3, 1-acylglycerol-3-phosphate O-acyltransferase)
- PNPLA4 (patatin like domain 4, phospholipase and triacylglycerol lipase)
- PRKCA (protein kinase C alpha)
- PRKCB (protein kinase C beta)
- PRKCD (protein kinase C delta)
- PRKCE (protein kinase C epsilon)
- PRKCG (protein kinase C gamma)
- PRKCH (protein kinase C eta)
- PRKCI (protein kinase C iota)
- PRKCQ (protein kinase C theta)
- PRKCZ (protein kinase C zeta)
- PRKD1 (protein kinase D1)
- PRKD2 (protein kinase D2)
- PRKD3 (protein kinase D3)
- RACGAP1 (Rac GTPase activating protein 1)
- RAF1 (Raf-1 proto-oncogene, serine/threonine kinase)
- RAPGEF2 (Rap guanine nucleotide exchange factor 2)
- RASGRP1 (RAS guanyl releasing protein 1)
- RASGRP2 (RAS guanyl releasing protein 2)
- RASGRP3 (RAS guanyl releasing protein 3)
- RASGRP4 (RAS guanyl releasing protein 4)
- RASSF1 (Ras association domain family member 1)
- RASSF5 (Ras association domain family member 5)
- ROCK1 (Rho associated coiled-coil containing protein kinase 1)
- ROCK2 (Rho associated coiled-coil containing protein kinase 2)
- SGMS1 (sphingomyelin synthase 1)
- SGMS2 (sphingomyelin synthase 2)
- SNTG1 (syntrophin gamma 1)
- STAC (SH3 and cysteine rich domain)
- STAC2 (SH3 and cysteine rich domain 2)
- STAC3 (SH3 and cysteine rich domain 3)
- TNS2 (tensin 2)
- TRPC3 (transient receptor potential cation channel subfamily C member 3)
- TRPC6 (transient receptor potential cation channel subfamily C member 6)
- TRPC7 (transient receptor potential cation channel subfamily C member 7)
- UNC13A (unc-13 homolog A)
- UNC13B (unc-13 homolog B)
- UNC13C (unc-13 homolog C)
- VAV1 (vav guanine nucleotide exchange factor 1)
- VAV2 (vav guanine nucleotide exchange factor 2)
- VAV3 (vav guanine nucleotide exchange factor 3)

Gene set: DG(22:5(7Z,10Z,13Z,16Z,19Z)/18:4(6Z,9Z,12Z,15Z)/0:0)
Link: http://www.hmdb.ca/metabolites/HMDB07744
